glutamate receptor activity
Xenopus laevis, Gene Ontology annotations

Combining with glutamate and transmitting the signal from one side of the membrane to the other to initiate a change in cell activity.

Identifier: GO:0008066
Parent terms: is a transmembrane signaling receptor activity
Child terms with annotated genes: glutamate-gated receptor activity (8)
Aspect: molecular function
Evidence codes: IEA electronic annotation

Genes annotated directly: enables, IEA (4):
grm5.S, grm3.L, grm3.S, grm2.S

Further genes annotated to more specific terms (8):
grik2.S, grin1.L, grin1.S, grin2a.L, grin2a.S, grin2b.L, grin2b.S, grin2c.L
